meiotic recombination: abnormal
Saccharomyces cerevisiae S288C, Saccharomyces Genome Database phenotype annotations

The exchange of genetic material between non-sister chromatids in a pair of homologous chromosomes during meiosis.

Genes whose perturbation gives this phenotype (16):
- CHL4 (Chl4p): null, classical genetics, significantly increased frequency of pericentromeric crossovers PMID:26653857
- CNN1 (centromere-binding protein CNN1): null, classical genetics, significantly increased frequency of pericentromeric crossovers PMID:26653857
- CTF19 (Ctf19p): null, classical genetics, significantly increased frequency of pericentromeric crossovers PMID:26653857
- DMC1 (recombinase DMC1): reduction of function, classical genetics PMID:24465215
- ECM11 (Ecm11p): null, homozygous diploid, reduced frequency of meiotic crossing over and increased gene conversion PMID:15598532
- IML3 (Iml3p): null, classical genetics, significantly increased frequency of pericentromeric crossovers PMID:26653857
- MCM21 (Mcm21p): null, classical genetics, significantly increased frequency of pericentromeric crossovers PMID:26653857
- MLH1 (mismatch repair ATPase MLH1): reduction of function, classical genetics, increase in PMS/aberrant events PMID:18245822
- MSH2 (mismatch repair ATPase MSH2): reduction of function, classical genetics, increase in PMS/aberrant events PMID:18245822
- NDT80 (transcription factor NDT80): null, homozygous diploid, 2-3 fold elevation of commitment to heteroallelic recombination and a 2-fold decrease in crossovers PMID:8524222
- NKP1 (Nkp1p): null, classical genetics, significantly increased frequency of pericentromeric crossovers PMID:26653857
- NKP2 (Nkp2p): null, classical genetics, significantly increased frequency of pericentromeric crossovers PMID:26653857
- PDS1 (securin): null, classical genetics PMID:19001291
- POL30 (proliferating cell nuclear antigen): reduction of function, classical genetics, increase in PMS/aberrant events PMID:18245822
- WIP1 (Wip1p): null, classical genetics, significantly increased frequency of pericentromeric crossovers PMID:26653857
- ZIP1 (Zip1p): null, classical genetics, significantly increased frequency of pericentromeric crossovers PMID:26653857
